Term: cerebrovascular disease
Species: Homo sapiens
Database: DISEASES (Jensen lab), knowledge channel; confidence from 1 to 5
Description: An vascular disease that is characterized by dysfunction of the blood vessels supplying the brain.
Identifier: DOID:6713
Synonyms: brain vascular disorder; brain vascular disorders; cerebrovascular diseases; cerebrovascular disorder; cerebrovascular disorders; cerebrovascular insufficiencies
Parent terms: is a vascular disease; is a brain disease
Child terms with annotated genes: cerebral cavernous malformation (3); brain small vessel disease (22); intracranial arterial disease (15); brain ischemia (1); carotid artery disease (1); vascular dementia (1); Intracranial Hemorrhages (5)

Genes annotated directly: confidence 5, MedlinePlus (4):
- CCM2 (CCM2 scaffold protein)
- KRIT1 (KRIT1 ankyrin repeat containing)
- PDCD10 (programmed cell death 10)
- RNF213 (ring finger protein 213)

Further genes annotated to more specific terms (24):
- AGRN (agrin)
- APCS (amyloid P component, serum)
- APOE (apolipoprotein E)
- APP (amyloid beta precursor protein)
- CLU (clusterin)
- COL4A1 (collagen type IV alpha 1 chain)
- CST3 (cystatin C)
- GLA (galactosidase alpha)
- GPC1 (glypican 1)
- HSPG2 (heparan sulfate proteoglycan 2)
- ITM2B (integral membrane protein 2B)
- MT-ND1 (mitochondrially encoded NADH dehydrogenase 1)
- MT-ND4 (mitochondrially encoded NADH dehydrogenase 4)
- MT-ND5 (mitochondrially encoded NADH dehydrogenase 5)
- MT-ND6 (mitochondrially encoded NADH dehydrogenase 6)
- MT-TH (mitochondrially encoded tRNA histidine)
- MT-TL1 (mitochondrially encoded tRNA leucine 1 (UUA/G))
- MT-TV (mitochondrially encoded tRNA valine)
- NOTCH3 (notch receptor 3)
- PNPO (pyridoxamine 5'-phosphate oxidase)
- SDC1 (syndecan 1)
- SDC2 (syndecan 2)
- SDC3 (syndecan 3)
- SERPINA3 (serpin family A member 3)
